Organism: Homo sapiens
Source: Harmonizome dataset Sanger Dependency Map Cancer Cell Line Proteomics
Set type: cell line
Association: gene-cell line associations by differential expression of genes across cell lines
Measurement: protein expression by mass spectrometry

Higher abundance (100):
RAB3GAP1, CAB39, TTC27, CD74, LACTB2, HRCT1, DIS3, ISG15, ASNS, EHD1, STAT1, FCGR2B, BMP2K, RAP1A, FCRLA, CYP24A1, UBP1, PGM5, NADK2, GALNS, LAP3, PSMB9, PNRC1, CAD, ARFGEF2,
SNU13, APOB, HSPG2, PVOP2, UBE2L6, GBP2, GINS1, STS, SULF2, PSME2, CHEK1, GTF2B, OTULIN, MAX, ZC3H8, FBL, RTCA, POLR1G, AGPAT2, ASMTL, ERAP1, LRRC8D, GM2A, F5, NSUN2,
RAB3GAP2, MS4A1, CSK, LAMA1, CHMP4A, MAOB, DNPEP, CAMK2D, PLAA, IMPDH1, RPS10P5, FZD6, SND1, CD58, ATIC, SREK1, RABGAP1L, TSLIG1, SLAMF1, ZNF281, HLA-A, EPS15, TRNT1, PIP4K2A, MX1,
GBP1, LOC105369971, BCOR, GEMIN4, LRP10, VTN, HLA-B, BRD1, UHRF2, WDR70, HLA-DRB1, RRM2, PMVK, DDX20, TMED5, POLE4, SWAP70, NEK9, SLC25A12, AKAP17A, LRRK1, LRRC40, SMAP2, CCNA2, CREG1

Lower abundance (100):
ACOT13, ACP2, ACTG1P22, AGRN, AMFR, APBB2, ARL1, ARL6IP6, ASPA, ATXN3, CKAP4, CLTCL1, CTNNB1, CTSD, CYB5R1, DCTN5, DEK, DHRS1, DHRS7B, DNLZ, DPP10, ECT2, ELMOD2, ERGIC2, EVC2,
EXOC8, FLNC, FN3KRP, FRA1D, GALNT3, GATB, GSTO1, HK1, IMMP2L, INTS4, KDSR, KMT2A, KNSTRN, LACTB, LCK, LMNA, LOC105369341, LPGAT1, LRPAP1, LYSMD1, MAD2L2, MARCKS, MED1, MED12, MESTP1,
MGAT1, MINPP1, MPHOSPH6, MRPL16, MRPS18A, MTERF4, MZT1, NEK7, NEXN, NFS1, NUP153, OPLAH, OR4K3, OTUD4, PAIP2, PCCB, PDLIM7, PIGT, POFUT1, POP7, PTDSS2, RABGAP1, RCOR1, RDX, RNF5,
RNGTT, SEC24B, SESN2, SGPL1, SLC25A10, SLC25A24, SLFN5, SP3, SPTAN1, SPTBN1, STX10, STX16, TACO1, TBC1D1, THNSL1, TMEM132A, TMEM263, TMEM33, TRMT1L, TTTY16, TXNDC5, USP24, WDPCP, XPR1, ZW10

Set: EB2
Link: https://cellmodelpassports.sanger.ac.uk/passports/SIDM00863
